septation initiation signaling
Saccharomyces cerevisiae S288C, Gene Ontology annotations

The series of molecular signals, mediated by the small GTPase Ras, that results in the initiation of contraction of the contractile ring, at the beginning of cytokinesis and cell division by septum formation. The pathway coordinates chromosome segregation with mitotic exit and cytokinesis.

Identifier: GO:0031028
Synonyms: septation initiation network; septation initiation signalling; SIN
Parent terms: is a small GTPase-mediated signal transduction
Aspect: biological process
Evidence codes: IBA biological aspect of ancestor

Genes annotated directly (1):
- NUD1 (Nud1p): involved in, IBA
